Set: mammary gland epithelium development
Species: Homo sapiens
Database: Harmonizome dataset GO Biological Process Annotations 2023
Description: The process whose specific outcome is the progression of the mammary gland epithelium over time, from its formation to the mature structure. The mammary gland is a large compound sebaceous gland that in female mammals is modified to secrete milk. (Gene Ontology, GO_0061180)
Link: http://amigo.geneontology.org/amigo/term/GO_0061180
Set type: biological process
Association: gene-biological process associations from curated gene annotations
Measurement: association by literature curation

Genes (15):
AKT1, AKT2, CSF1R, EPHA2, ERBB4, ID2, IRF6, JAK2, LATS1, SCRIB, WNT2, WNT3, WNT4, WNT7B, ZNF703
